Organism: Mus musculus
Source: Enrichr library MGI Mammalian Phenotype Level 4 2024
Set type: genes associated with a phenotype
Resource: http://www.informatics.jax.org/

Genes (46):
Nos3, Npas2, Apoe, mt-Nd6, Mcfd2, Ncoa5, Hmox2, Dmp1, Fas, Rcan1, Sgms2, Ppard, Mgat4b, Thbd, Sik3, Lcat, Procr, Galnt3, Csnk1g2, Plvap, Bpnt1, Prdx3, F7, Pdzk1, F2r,
Slc34a3, Bmal1, Ace, Chd7, Pon2, Relb, Sell, Cldn17, Clock, Mme, F2, Ttr, Il10, Lrpap1, Zhx2, Lman1, Kl, Pip4k2c, Plau, Ldlr, SLCO1B1

Set: Abnormal Circulating Protein Level MP:0005416
